# PMC10884126__F8

Organism: Homo sapiens
Source: Harmonizome dataset PFOCR Pathway Figure Associations 2024
Set type: pathway
Association: protein-pathway associations extracted from figures in published literature
Measurement: association by literature curation

Interaction networks of “pathways-differentially expressed lncRNAs-target genes” (Pathway Figure Optical Character Recognition, )

Genes (11):
- CD14 (CD14 molecule)
- COL1A1 (collagen type I alpha 1 chain)
- COL3A1 (collagen type III alpha 1 chain)
- COL6A5 (collagen type VI alpha 5 chain)
- EGFL6 (EGF like domain multiple 6)
- FOSL1 (FOS like 1, AP-1 transcription factor subunit)
- PGLYRP4 (peptidoglycan recognition protein 4)
- PPP1R1B (protein phosphatase 1 regulatory inhibitor subunit 1B)
- SERPINB13 (serpin family B member 13)
- SIX4 (SIX homeobox 4)
- SPINK6 (serine peptidase inhibitor Kazal type 6)

Study: PMC10884126
Link: https://pfocr.wikipathways.org/figures/PMC10884126__F8.html
